Organism: Aspergillus nidulans FGSC A4
Source: Gene Ontology annotations
Aspect: molecular function
Evidence codes: IDA direct assay; IEA electronic annotation; IMP mutant phenotype; ISS sequence or structural similarity

Genes annotated directly (1):
- hxA: enables, IDA PMID:363427; IMP PMID:5680610; IEA; ISS

GO term: xanthine dehydrogenase activity
Catalysis of the reaction: xanthine + NAD+ + H2O = urate + NADH + H+.
Identifier: GO:0004854
Parent terms: is a oxidoreductase activity, acting on CH or CH2 groups, NAD or NADP as acceptor
